microRNA set: NDFIP1
Species: Homo sapiens
Database: miEAA, NPInter mature

microRNAs (117):
hsa-miR-5590-3p, hsa-miR-1276, hsa-miR-192-3p, hsa-miR-363-3p, hsa-miR-6835-3p, hsa-miR-758-3p, hsa-miR-32-3p, hsa-miR-507, hsa-miR-4273, hsa-miR-323a-3p, hsa-miR-1228-3p, hsa-miR-373-3p, hsa-miR-497-3p, hsa-miR-105-3p, hsa-miR-655-3p, hsa-miR-4770, hsa-miR-374a-3p, hsa-miR-21-3p, hsa-miR-4275, hsa-miR-129-5p, hsa-miR-335-3p, hsa-miR-18a-3p, hsa-miR-144-3p, hsa-miR-3145-3p, hsa-miR-376c-3p,
hsa-miR-3119, hsa-miR-199a-3p, hsa-miR-524-3p, hsa-miR-29b-1-5p, hsa-miR-92a-1-5p, hsa-miR-3065-3p, hsa-miR-708-3p, hsa-miR-4735-5p, hsa-miR-199b-3p, hsa-miR-33a-3p, hsa-miR-3123, hsa-miR-187-3p, hsa-miR-494-3p, hsa-miR-607, hsa-miR-617, hsa-miR-378a-5p, hsa-miR-450b-3p, hsa-miR-409-5p, hsa-miR-33b-3p, hsa-miR-143-3p, hsa-miR-569, hsa-miR-411-3p, hsa-miR-643, hsa-miR-514a-3p, hsa-miR-495-3p,
hsa-miR-1256, hsa-miR-124-3p, hsa-miR-545-3p, hsa-miR-1283, hsa-miR-202-3p, hsa-miR-513a-3p, hsa-miR-382-3p, hsa-miR-26a-2-3p, hsa-miR-367-3p, hsa-miR-421, hsa-miR-129-2-3p, hsa-miR-6088, hsa-miR-4301, hsa-miR-155-3p, hsa-miR-15b-5p, hsa-miR-374c-5p, hsa-miR-665, hsa-miR-502-3p, hsa-miR-616-3p, hsa-miR-183-3p, hsa-miR-410-3p, hsa-miR-299-3p, hsa-miR-557, hsa-miR-651-5p, hsa-miR-139-3p,
hsa-miR-154-3p, hsa-miR-543, hsa-miR-1258, hsa-miR-148b-3p, hsa-miR-3182, hsa-miR-4328, hsa-miR-18b-5p, hsa-miR-3139, hsa-miR-142-3p, hsa-miR-7-2-3p, hsa-miR-520d-3p, hsa-miR-499a-3p, hsa-miR-409-3p, hsa-miR-2115-3p, hsa-miR-582-3p, hsa-miR-517-5p, hsa-miR-25-3p, hsa-miR-301a-3p, hsa-miR-485-3p, hsa-miR-4325, hsa-miR-641, hsa-miR-338-3p, hsa-miR-7-1-3p, hsa-miR-506-3p, hsa-miR-18b-3p,
hsa-miR-369-3p, hsa-miR-92b-3p, hsa-miR-340-5p, hsa-miR-635, hsa-miR-221-3p, hsa-miR-548u, hsa-miR-371a-3p, hsa-miR-448, hsa-miR-222-3p, hsa-miR-567, hsa-miR-1267, hsa-miR-29b-2-5p, hsa-miR-30c-2-3p, hsa-miR-26a-1-3p, hsa-miR-514b-3p, hsa-miR-302c-3p, hsa-miR-126-3p
